Organism: Gallus gallus
Source: Gene Ontology annotations
Aspect: biological process
Evidence codes: IEA electronic annotation

Genes annotated directly (1):
- RIC1 (RIC1 homolog, RAB6A GEF complex partner 1): involved in, IEA

Further genes annotated to more specific terms (2):
- BMP2 (bone morphogenetic protein 2)
- NOTCH1 (notch 1)

GO term: regulation of extracellular matrix constituent secretion
Any process that modulates the rate, frequency, or extent of the controlled release of molecules that form the extracellular matrix, including carbohydrates and glycoproteins by a cell or a group of cells.
Identifier: GO:0003330
Parent terms: is a regulation of extracellular matrix organization; is a regulation of secretion by cell
Regulates: regulates extracellular matrix constituent secretion
Child terms with annotated genes: positive regulation of extracellular matrix constituent secretion (1); negative regulation of extracellular matrix constituent secretion (1)
